GO term: regulation of heart rate by cardiac conduction
Species: Rattus norvegicus
Database: Gene Ontology annotations
Description: A cardiac conduction process that modulates the frequency or rate of heart contraction.
Identifier: GO:0086091
Parent terms: is a regulation of heart rate; is a cardiac conduction
Aspect: biological process
Evidence codes: IBA biological aspect of ancestor; IEA electronic annotation; ISO sequence orthology; ISS sequence or structural similarity

Genes annotated directly (18):
- Cacna1c (calcium voltage-gated channel subunit alpha1 C): involved in, ISS; ISO
- Cacna1d (calcium voltage-gated channel subunit alpha1 D): acts upstream of or within, ISO | involved in, ISO
- Cacna1g (calcium voltage-gated channel subunit alpha1 G): involved in, ISS
- Cacnb2 (calcium voltage-gated channel auxiliary subunit beta 2): involved in, ISS; ISO
- Gja5 (gap junction protein, alpha 5): acts upstream of or within, ISO
- Isl1 (ISL LIM homeobox 1): acts upstream of, ISO
- Kcnd3 (potassium voltage-gated channel subfamily D member 3): acts upstream of or within, ISO | involved in, ISO
- Kcne1 (potassium voltage-gated channel subfamily E regulatory subunit 1): acts upstream of or within, ISO | involved in, IBA; ISO
- Kcne2 (potassium voltage-gated channel subfamily E regulatory subunit 2): involved in, IBA; ISO
- Kcne3 (potassium voltage-gated channel subfamily E regulatory subunit 3): involved in, IBA; IEA
- Kcne4 (potassium voltage-gated channel subfamily E regulatory subunit 4): involved in, IBA
- Kcne5 (potassium voltage-gated channel subfamily E regulatory subunit 5): involved in, IBA; IEA; ISO
- Kcnh2 (potassium voltage-gated channel subfamily H member 2): acts upstream of or within, ISO | involved in, IBA; ISO
- Kcnh6 (potassium voltage-gated channel subfamily H member 6): involved in, IBA
- Rbfox2 (RNA binding fox-1 homolog 2): acts upstream of or within, ISO
- Scn1b (sodium voltage-gated channel beta subunit 1): involved in, IBA; ISO
- Scn3b (sodium voltage-gated channel beta subunit 3): involved in, IBA; IEA; ISO
- Scn5a (sodium voltage-gated channel alpha subunit 5): acts upstream of or within, ISO | involved in, ISS; ISO

Genes annotated directly: involved in, IEA; ISO (6):
Ank2 Kcna5 Scn2b Dsp Dsc2 Kcnj2

Genes annotated directly: involved in, ISO (15):
- Ace (angiotensin I converting enzyme)
- Akap9 (A-kinase anchoring protein 9)
- Bin1 (bridging integrator 1)
- Cacna2d1 (calcium voltage-gated channel auxiliary subunit alpha2delta 1)
- Cav1 (caveolin 1)
- Ctnna3 (catenin alpha 3)
- Dsg2 (desmoglein 2)
- Hcn4 (hyperpolarization activated cyclic nucleotide-gated potassium channel 4)
- Jup (junction plakoglobin)
- Kcnj5 (potassium inwardly-rectifying channel, subfamily J, member 5)
- Kcnq1 (potassium voltage-gated channel subfamily Q member 1)
- Pkp2 (plakophilin 2)
- Scn4b (sodium voltage-gated channel beta subunit 4)
- Src (SRC proto-oncogene, non-receptor tyrosine kinase)
- Trpm4 (transient receptor potential cation channel, subfamily M, member 4)
